# RNA folding chaperone

Organism: Caenorhabditis elegans
Source: Gene Ontology annotations
Aspect: molecular function
Evidence codes: IBA biological aspect of ancestor

Binding to an RNA or an RNA-containing complex to assist the folding process.

Genes annotated directly (2):
- noa-1 (G domain-containing protein): enables, IBA
- ZK795.3 (Brix domain-containing protein ZK795.3): enables, IBA

Identifier: GO:0140691
Parent terms: is a molecular_function
